# S-adenosyl-L-methionine transmembrane transporter activity

Organism: Gallus gallus
Source: Gene Ontology annotations
Aspect: molecular function
Evidence codes: IBA biological aspect of ancestor; IEA electronic annotation

Enables the transfer of S-adenosylmethionine from one side of a membrane to the other. S-adenosylmethionine is S-(5'-adenosyl)-L-methionine, an important intermediate in one-carbon metabolism.

Genes annotated directly (1):
- SLC25A26 (solute carrier family 25 member 26): enables, IBA; IEA

Identifier: GO:0000095
Synonyms: S-adenosyl methionine permease activity; S-adenosyl methionine transporter activity; S-adenosylmethionine permease activity; S-adenosylmethionine transmembrane transporter activity; SAM transmembrane transporter activity
Parent terms: is a sulfur compound transmembrane transporter activity
Child terms with annotated genes: S-adenosyl-L-methionine:S-adenosyl-L-homocysteine antiporter activity (1)
